Disease: Skin/Hair/Eye Pigmentation, Variation In, 10
Species: Rattus norvegicus
Database: Rat Genome Database disease ontology annotations
Identifier: DOID:9000097
Synonyms: SHEP10; Skin-Hair-Eye Pigmentation 10, Blond-Brown Hair
Parent terms: is a pigmentation disease; is a Skin Abnormalities
Evidence codes: ISO sequence orthology

Genes annotated directly (1):
- Tpcn2 (two pore segment channel 2): ISO from OMIM; ISO from ClinVar PMID:25741868
